neuron death
Homo sapiens, Harmonizome dataset GO Biological Process Annotations 2015

The process of cell death in a neuron. (Gene Ontology, GO_0070997)

Link: http://amigo.geneontology.org/amigo/term/GO:0070997
Set type: biological process

Genes (47):
- NLRP5 (NLR family pyrin domain containing 5)
- MAGI1 (membrane associated guanylate kinase, WW and PDZ domain containing 1)
- POU4F3 (POU class 4 homeobox 3)
- FAM162A (family with sequence similarity 162 member A)
- BCL2 (BCL2 apoptosis regulator)
- APAF1 (apoptotic peptidase activating factor 1)
- SCN2A (sodium voltage-gated channel alpha subunit 2)
- HTT (huntingtin)
- PSEN1 (presenilin 1)
- APP (amyloid beta precursor protein)
- ATM (ATM serine/threonine kinase)
- TP53 (tumor protein p53)
- KLK6 (kallikrein related peptidase 6)
- NLRP1 (NLR family pyrin domain containing 1)
- GRIK2 (glutamate ionotropic receptor kainate type subunit 2)
- LRRK2 (leucine rich repeat kinase 2)
- MEOX2 (mesenchyme homeobox 2)
- DIABLO (diablo IAP-binding mitochondrial protein)
- NLRP8 (NLR family pyrin domain containing 8)
- BAX (BCL2 associated X, apoptosis regulator)
- POLB (DNA polymerase beta)
- BIRC8 (baculoviral IAP repeat containing 8)
- BOK (BCL2 family apoptosis regulator BOK)
- MAX (MYC associated transcriptional regulator X)
- RB1 (RB transcriptional corepressor 1)
- BAG5 (BAG cochaperone 5)
- LMTK1 (lemur tail kinase 1)
- BID (BH3 interacting domain death agonist)
- SLC9A1 (solute carrier family 9 member A1)
- FAS (Fas cell surface death receptor)
- NAE1 (NEDD8 activating enzyme E1 subunit 1)
- FADD (Fas associated via death domain)
- CDK5 (cyclin dependent kinase 5)
- ERBB3 (erb-b2 receptor tyrosine kinase 3)
- GAPDH (glyceraldehyde-3-phosphate dehydrogenase)
- PIGT (phosphatidylinositol glycan anchor biosynthesis class T)
- CASP3 (caspase 3)
- TP63 (tumor protein p63)
- SIAH1 (siah E3 ubiquitin protein ligase 1)
- ATN1 (atrophin 1)
- TNFRSF21 (TNF receptor superfamily member 21)
- LIG4 (DNA ligase 4)
- AIFM1 (apoptosis inducing factor mitochondria associated 1)
- NGF (nerve growth factor)
- BNIP3 (BCL2 interacting protein 3)
- BCL2L1 (BCL2 like 1)
- SLC25A27 (solute carrier family 25 member 27)
